Relations of Homo sapiens KISS1 in MSigDB transcription factor motif sets, through Pathway Commons

KISS1 has its expression controlled by E4F1; XBP1.